Organism: Homo sapiens
Source: Gene Ontology annotations
Aspect: molecular function
Evidence codes: IBA biological aspect of ancestor; IDA direct assay; IEA electronic annotation; ISS sequence or structural similarity; TAS traceable author statement

Genes annotated directly (2):
- CLEC7A (C-type lectin domain containing 7A): enables, IDA (occurs in dendritic cell) PMID:22267217; IDA (occurs in keratinocyte) PMID:24721111; TAS (occurs in intestinal epithelial cell) PMID:25251945; IEA; 2 more
- PTX3 (pentraxin 3): enables, IEA

GO term: (1->3)-beta-D-glucan binding
Binding to a (1->3)-beta-D-glucan.
Identifier: GO:0001872
Synonyms: 1,3-beta-D-glucan binding
Parent terms: is a polysaccharide binding
